YEATS4 (Homo sapiens): relations recorded in curated interaction databases

YEATS4 interacts with ACTB (BioGRID/HPRD) [PMID 12963728, 14966270, 35271311]; ACTBL2 (IntAct/BioGRID) [PMID 28514442]; ACTC1 (BioGRID) [PMID 30890647]; ACTL6A (IntAct/BioGRID/HPRD) [PMID 12963728, 14966270, 15647280, 16230350, 26496610]; ACTL6B (IntAct/BioGRID) [PMID 26186194, 28514442, 33961781]; ACTR5 (HPRD) [PMID 16230350]; ACTR6 (IntAct/BioGRID/HPRD) [PMID 15647280, 16230350, 24463511, 26186194, 26496610, 28514442 and 1 more]; ACTR8 (HPRD) [PMID 16230350]; AGGF1 (IntAct/BioGRID) [PMID 26186194, 28514442]; ANKK1 (IntAct/BioGRID) [PMID 32296183, 32707033]; ANP32A (BioGRID) [PMID 26344197]; ANP32E (IntAct) [PMID 24463511]; ATF1 (BioGRID) [PMID 26186194, 28514442]; ATXN2 (IntAct/BioGRID) [PMID 26496610]; BMAL1 (IntAct/BioGRID) [PMID 27173435]; BRD3 (BioGRID) [PMID 22939629, 30554943]; BRD8 (IntAct/BioGRID/HPRD) [PMID 12963728, 14966270, 15647280, 16230350, 24463511, 26186194 and 4 more]; C12orf43 (IntAct/BioGRID) [PMID 26186194, 28514442]; CAVIN1 (IntAct/BioGRID) [PMID 27173435]; CCAR2 (BioGRID) [PMID 32152128]; CCDC93 (IntAct/BioGRID) [PMID 27173435]; CCHCR1 (IntAct/BioGRID) [PMID 27173435]; CDC5L (IntAct) [PMID 20467437]; CDYL2 (IntAct/BioGRID) [PMID 26496610]; CEP162 (BioGRID) [PMID 11521196].
YEATS4 interacts with CLOCK (IntAct/BioGRID) [PMID 27173435]; CORO2B (HPRD) [PMID 11903063]; COX6B1 (IntAct/BioGRID) [PMID 26496610]; CSGALNACT1 (BioGRID) [PMID 33961781]; CSNK2A1 (BioGRID) [PMID 35271311]; DMAP1 (IntAct/BioGRID/HPRD) [PMID 12963728, 14966270, 15647280, 16230350, 24463511, 26186194 and 4 more]; DOT1L (IntAct/BioGRID) [PMID 26496610]; DZIP3 (IntAct/BioGRID) [PMID 27173435]; E2F1 (BIND) [PMID 12808131]; ECHS1 (IntAct/BioGRID) [PMID 26496610]; EIPR1 (IntAct/BioGRID) [PMID 27173435]; ELF1 (IntAct/BioGRID) [PMID 35140242]; EME1 (IntAct/BioGRID) [PMID 26496610]; EP400 (IntAct/BioGRID/HPRD) [PMID 12963728, 14966270, 15647280, 16230350, 24463511, 26186194 and 6 more]; EPC1 (IntAct/BioGRID/HPRD) [PMID 12963728, 14966270, 15647280, 16230350, 24463511, 26186194 and 4 more]; EPC2 (IntAct/BioGRID/HPRD) [PMID 14966270, 15647280, 24463511, 26186194, 26496610, 28514442 and 1 more]; ESCO2 (IntAct/BioGRID) [PMID 26496610]; ESR2 (BioGRID) [PMID 29509190]; FANCD2 (IntAct/BioGRID) [PMID 26496610]; FBXO34 (IntAct/BioGRID) [PMID 26186194, 28514442]; FHIP1B (IntAct) [PMID 34882091]; FIG4 (BioGRID) [PMID 33961781]; FOS (IntAct/BioGRID) [PMID 25609649, 26186194, 33961781]; FOSL1 (BioGRID) [PMID 33961781]; FOSL2 (IntAct/BioGRID) [PMID 26186194, 28514442, 33961781].
YEATS4 interacts with FOXO6 (IntAct/BioGRID) [PMID 25609649]; FOXR1 (IntAct/BioGRID) [PMID 25609649, 26186194, 28514442, 33961781]; FOXR2 (IntAct/BioGRID) [PMID 26186194, 28514442, 33961781]; FRMD4A (BioGRID) [PMID 22068108]; FUS (IntAct/BioGRID) [PMID 26186194, 28514442]; GABPA (IntAct/BioGRID) [PMID 26186194, 28514442, 33961781]; GIT2 (IntAct/BioGRID) [PMID 27173435]; GOLGA5 (IntAct/BioGRID) [PMID 27173435]; GPRIN1 (IntAct/BioGRID) [PMID 26496610]; GRAMD2B (BioGRID) [PMID 26186194]; GRIPAP1 (IntAct/BioGRID) [PMID 27173435]; GTF2F1 (BioGRID) [PMID 20618999]; GTF2F2 (BioGRID) [PMID 20618999]; H2AZ1 (IntAct/BioGRID) [PMID 22467210, 24463511, 28242625, 33961781]; H2BC1 (IntAct/BioGRID) [PMID 26186194, 28514442, 33961781]; H2BC10 (IntAct/BioGRID) [PMID 24463511, 25281560, 33961781, 34079125]; H2BC21 (IntAct/BioGRID) [PMID 30021884]; H2BC26 (BioGRID) [PMID 33961781]; H2BC3 (BioGRID) [PMID 27248496]; H2BC4 (IntAct/BioGRID) [PMID 24463511, 25281560, 33961781, 34079125]; H2BC6 (IntAct/BioGRID) [PMID 24463511, 25281560, 33961781, 34079125]; H2BC7 (IntAct/BioGRID) [PMID 24463511, 25281560, 33961781, 34079125]; H2BC8 (IntAct/BioGRID) [PMID 24463511, 25281560, 33961781, 34079125]; H3-4 (BioGRID) [PMID 29463709]; H3C1 (BioGRID) [PMID 29437725].
YEATS4 interacts with H3C10 (BioGRID) [PMID 29437725]; H3C11 (BioGRID) [PMID 29437725]; H3C12 (BioGRID) [PMID 29437725]; H3C2 (BioGRID) [PMID 29437725]; H3C3 (BioGRID) [PMID 29437725]; H3C4 (BioGRID) [PMID 29437725]; H3C6 (BioGRID) [PMID 29437725]; H3C7 (BioGRID) [PMID 29437725]; H3C8 (BioGRID) [PMID 29437725]; H4C1 (BioGRID) [PMID 30804502]; H4C11 (BioGRID) [PMID 30804502]; H4C12 (BioGRID) [PMID 30804502]; H4C13 (BioGRID) [PMID 30804502]; H4C14 (BioGRID) [PMID 30804502]; H4C15 (BioGRID) [PMID 30804502]; H4C16 (BioGRID) [PMID 30804502]; H4C2 (BioGRID) [PMID 30804502]; H4C3 (BioGRID) [PMID 30804502]; H4C4 (BioGRID) [PMID 30804502]; H4C5 (BioGRID) [PMID 30804502]; H4C6 (BioGRID) [PMID 30804502]; H4C8 (BioGRID) [PMID 30804502]; H4C9 (BioGRID) [PMID 30804502]; HAUS6 (IntAct/BioGRID) [PMID 27173435]; HDGFL2 (BioGRID) [PMID 26186194].
YEATS4 interacts with HECW2 (BioGRID) [PMID 24163370]; HMG20A (IntAct/BioGRID) [PMID 27173435]; HNF4A (IntAct/BioGRID) [PMID 35140242]; HSPA1A (HPRD) [PMID 12963728]; HSPA1B (HPRD) [PMID 12963728]; ING3 (IntAct/BioGRID/HPRD) [PMID 12963728, 14966270, 15647280, 16230350, 16387653, 24463511 and 4 more]; ING5 (BioGRID) [PMID 33961781]; INO80B (HPRD) [PMID 16230350]; INO80C (HPRD) [PMID 16230350]; INO80E (HPRD) [PMID 16230350]; IPO9 (IntAct) [PMID 24463511]; JAZF1 (IntAct/BioGRID) [PMID 26186194, 26496610, 28514442, 31281901, 33961781]; JUP (IntAct/BioGRID) [PMID 26496610]; KAT5 (IntAct/BioGRID/HPRD) [PMID 12963728, 14966270, 15647280, 16230350, 24463511, 26186194 and 5 more]; KDM1A (IntAct/BioGRID) [PMID 22068108, 27173435]; KIF14 (BioGRID) [PMID 31586073]; KLF16 (IntAct/BioGRID) [PMID 26496610]; KLF6 (IntAct/BioGRID) [PMID 35140242]; KPRP (IntAct/BioGRID) [PMID 26496610]; KRT2 (IntAct/BioGRID) [PMID 26496610]; KRT5 (IntAct/BioGRID) [PMID 26496610]; LENG1 (IntAct/BioGRID) [PMID 26186194, 28514442, 33961781]; LYN (BioGRID) [PMID 23503679]; MAX (IntAct/BioGRID) [PMID 25609649, 27173435, 29028833]; MBTD1 (IntAct/BioGRID) [PMID 26186194, 26496610, 27153538, 28514442, 33961781, 35705031].
YEATS4 interacts with MEAF6 (IntAct/BioGRID/HPRD) [PMID 12963728, 14966270, 15647280, 16230350, 26186194, 28514442 and 1 more]; MED23 (IntAct/BioGRID) [PMID 25281560]; MICALL1 (IntAct/BioGRID) [PMID 26496610]; MLLT10 (BioGRID/HPRD) [PMID 11756182]; MLLT6 (IntAct/BioGRID) [PMID 26496610]; MORF4L1 (IntAct/BioGRID/HPRD) [PMID 12963728, 14966270, 15647280, 16230350, 24463511, 26186194 and 3 more]; MORF4L2 (IntAct/BioGRID/HPRD) [PMID 12963728, 15647280, 16230350, 24463511, 26186194, 28514442 and 1 more]; MRGBP (IntAct/BioGRID/HPRD) [PMID 12963728, 15647280, 16230350, 24463511, 26186194, 26496610 and 2 more]; MTMR7 (IntAct/BioGRID) [PMID 25659891, 27432908, 27880917]; MTOR (IntAct/BioGRID) [PMID 26496610]; MYC (IntAct/BioGRID) [PMID 22068108, 26186194, 28514442, 30415952, 33961781, 35140242]; MYCL (IntAct/BioGRID) [PMID 28514442, 33961781]; MYCN (BioGRID) [PMID 22068108]; MYO18A (IntAct/BioGRID) [PMID 26186194, 28514442, 33961781]; NCBP3 (IntAct) [PMID 26382858]; NCKAP5L (IntAct/BioGRID) [PMID 27173435]; NFIX (IntAct/BioGRID) [PMID 35140242]; NFKBIE (IntAct/BioGRID) [PMID 26496610]; NFRKB (HPRD) [PMID 16230350]; NSD3 (IntAct/BioGRID) [PMID 26496610]; NUF2 (IntAct/BioGRID) [PMID 27173435]; NUMA1 (BioGRID/HPRD) [PMID 10913114, 11521196, 33961781]; OIP5 (IntAct/BioGRID) [PMID 27173435]; P4HA3 (IntAct/BioGRID) [PMID 28514442, 33961781]; PFDN1 (BioGRID/HPRD) [PMID 11521196].
YEATS4 interacts with PHF21A (IntAct/BioGRID) [PMID 27173435]; PHLDB3 (IntAct/BioGRID) [PMID 27173435]; PKN3 (IntAct/BioGRID) [PMID 27173435]; PLAC1 (BioGRID) [PMID 26186194]; POC1A (BioGRID) [PMID 33961781]; POLDIP3 (BioGRID) [PMID 26186194]; POLE3 (IntAct/BioGRID) [PMID 26496610]; POU5F1 (BioGRID) [PMID 26687479]; PPM1G (IntAct/BioGRID) [PMID 26496610]; PPP2R2D (IntAct/BioGRID) [PMID 28330616, 28514442, 33961781]; PRKDC (IntAct) [PMID 24463511]; PRPF40A (IntAct/BioGRID) [PMID 26496610]; PSMD9 (IntAct/BioGRID) [PMID 27173435]; PTGR2 (BioGRID) [PMID 26496610]; PTTG1 (IntAct/BioGRID) [PMID 26496610]; RABEP1 (IntAct/BioGRID) [PMID 27173435]; RABGAP1L (IntAct/BioGRID) [PMID 27173435]; RABGEF1 (IntAct/BioGRID) [PMID 27173435]; RAMP2 (HPRD) [PMID 16230350]; RCOR1 (IntAct/BioGRID) [PMID 27173435]; REEP3 (IntAct/BioGRID) [PMID 26496610]; RNF8 (BioGRID) [PMID 22068108]; RPRD1A (IntAct/BioGRID) [PMID 27173435]; RUVBL1 (IntAct/BioGRID/HPRD) [PMID 12963728, 14966270, 15647280, 16230350, 17643375, 24463511 and 4 more]; RUVBL2 (IntAct/BioGRID/HPRD) [PMID 12963728, 14966270, 15647280, 16230350, 17643375, 24463511 and 4 more].
YEATS4 interacts with S100A6 (IntAct/BioGRID) [PMID 26496610]; SMARCB1 (BioGRID/HPRD) [PMID 11756182]; SNUPN (IntAct/BioGRID) [PMID 26496610]; SNX16 (IntAct/BioGRID) [PMID 26186194, 28514442, 33961781]; SRCAP (IntAct/BioGRID/HPRD) [PMID 15647280, 16230350, 24463511, 26186194, 26496610, 28514442 and 1 more]; SSRP1 (IntAct) [PMID 24463511]; STIL (IntAct/BioGRID) [PMID 26496610]; STRN (IntAct/BioGRID) [PMID 27173435]; SUGP1 (IntAct/BioGRID) [PMID 26186194, 28514442]; SUPT16H (IntAct) [PMID 24463511]; TACC1 (IntAct/BioGRID) [PMID 11903063]; TACC2 (BioGRID/HPRD) [PMID 12620397]; TAF1 (BIND) [PMID 12808131]; TFAP2B (BioGRID/HPRD) [PMID 16698963]; TFPT (IntAct/BioGRID) [PMID 27173435]; THAP11 (IntAct/BioGRID) [PMID 27173435]; TPH1 (IntAct/BioGRID) [PMID 28514442, 33961781]; TPM1 (IntAct/BioGRID) [PMID 32296183]; TRIM24 (BioGRID) [PMID 31753913]; TRIM33 (IntAct) [PMID 20603019]; TRIM54 (IntAct/BioGRID) [PMID 31391242]; TROAP (HPRD) [PMID 16230350]; TRRAP (IntAct/BioGRID/HPRD) [PMID 12963728, 14966270, 15647280, 16230350, 24463511, 26186194 and 3 more]; TSPYL2 (IntAct/BioGRID) [PMID 26496610]; TUFT1 (IntAct/BioGRID) [PMID 27173435].
YEATS4 interacts with UBTF (BioGRID) [PMID 22939629]; UPF3B (BioGRID) [PMID 26186194]; VIM (BioGRID) [PMID 22939629]; VPS50 (IntAct/BioGRID) [PMID 27173435]; VPS51 (IntAct/BioGRID) [PMID 27173435]; VPS53 (IntAct/BioGRID) [PMID 27173435]; VPS72 (IntAct/BioGRID/HPRD) [PMID 15647280, 16230350, 24463511, 26186194, 26496610, 28514442 and 1 more]; WEE1 (IntAct/BioGRID) [PMID 26186194, 28514442, 33961781, 36736316]; XPO1 (BioGRID) [PMID 26673895]; XRCC5 (IntAct) [PMID 24463511]; YIF1A (HPRD) [PMID 12963728]; YY1 (IntAct/BioGRID) [PMID 35140242]; ZNF292 (IntAct/BioGRID) [PMID 26496610]; ZNF687 (IntAct/BioGRID) [PMID 26496610]; ZNHIT1 (IntAct/BioGRID/HPRD) [PMID 15647280, 16230350, 24463511, 26186194, 26496610, 28514442 and 2 more]; ZRANB1 (BioGRID) [PMID 35944360].
YEATS4 is in a complex with ACTB (IntAct) [PMID 12963728, 14681455, 14966270, 15647280, 27153538]; ACTL6A (IntAct/CORUM) [PMID 12963728, 14681455, 14966270, 15647280, 16387653, 16634648 and 3 more]; ACTR6 (IntAct/CORUM) [PMID 14681455, 15647280, 16634648, 17101442, 25176633]; BRD8 (IntAct/CORUM) [PMID 12963728, 14681455, 14966270, 15647280, 16387653, 27153538]; DMAP1 (IntAct/CORUM) [PMID 12963728, 14681455, 14966270, 15647280, 16387653, 16634648 and 3 more]; EAF2 (CORUM) [PMID 15647280]; EP400 (IntAct/CORUM) [PMID 12963728, 14681455, 14966270, 15647280, 16387653, 27153538]; EPC1 (IntAct/CORUM) [PMID 12963728, 14681455, 14966270, 15647280, 16387653, 27153538]; EPC2 (IntAct/CORUM) [PMID 12963728, 14681455, 14966270, 15647280, 16387653, 27153538]; H2AZ1 (CORUM) [PMID 15647280]; ING3 (IntAct/CORUM) [PMID 12963728, 14681455, 14966270, 15647280, 16387653, 27153538]; KAT5 (IntAct/CORUM) [PMID 12963728, 14681455, 14966270, 15647280, 16387653, 27153538]; MBTD1 (IntAct) [PMID 12963728, 14681455, 14966270, 15647280, 27153538]; MEAF6 (IntAct/CORUM) [PMID 12963728, 14681455, 14966270, 15647280, 16387653, 27153538]; MORF4L1 (IntAct/CORUM) [PMID 12963728, 14681455, 14966270, 15647280, 16387653, 27153538]; MORF4L2 (IntAct/CORUM) [PMID 12963728, 14681455, 14966270, 15647280, 27153538]; MRGBP (IntAct/CORUM) [PMID 12963728, 14681455, 14966270, 15647280, 27153538]; RUVBL1 (IntAct/CORUM) [PMID 12963728, 14681455, 14966270, 15647280, 16387653, 16634648 and 3 more]; RUVBL2 (IntAct/CORUM) [PMID 12963728, 14681455, 14966270, 15647280, 16387653, 16634648 and 3 more]; SRCAP (IntAct/CORUM) [PMID 14681455, 15647280, 16634648, 17101442, 25176633]; TRRAP (IntAct/CORUM) [PMID 12963728, 14681455, 14966270, 15647280, 16387653, 27153538]; VPS72 (IntAct/CORUM) [PMID 12963728, 14681455, 14966270, 15647280, 16634648, 17101442 and 2 more]; ZNHIT1 (IntAct/CORUM) [PMID 14681455, 15647280, 16634648, 17101442, 25176633].